# GOMF_NITRIC_OXIDE_SYNTHASE_REGULATOR_ACTIVITY

Organism: Mus musculus
Source: MSigDB 2026.2.Mm, GO molecular function

nitric-oxide synthase regulator activity

Members (11):
Actb, Akt1, Atp2b4, Calm1, Calm2, Calm3, Cav1, Ddah1, Dynll1, Hsp90aa1, Hsp90ab1

Exact source: GO:0030235
